regulation of T cell apoptotic process
Sus scrofa, Gene Ontology annotations

Any process that modulates the occurrence or rate of T cell death by apoptotic process.

Identifier: GO:0070232
Synonyms: regulation of programmed cell death of T cells by apoptosis; regulation of T lymphocyte apoptosis; regulation of T-cell apoptosis; regulation of T-lymphocyte apoptosis
Parent terms: is a regulation of lymphocyte apoptotic process
Regulates: regulates T cell apoptotic process
Child terms with annotated genes: negative regulation of T cell apoptotic process (5); positive regulation of T cell apoptotic process (6); regulation of activation-induced cell death of T cells (2); regulation of thymocyte apoptotic process (3); regulation of activated CD8-positive, alpha-beta T cell apoptotic process (3)
Aspect: biological process
Evidence codes: IEA electronic annotation

Genes annotated directly (1):
- PRKD2 (protein kinase D2): involved in, IEA

Further genes annotated to more specific terms (12):
PRELID1 PRKCQ TSC22D3 BBC3 CD274 RIPK3 PERP IDO1 ZC3H8 ST3GAL1 PTCRA ARG2
